microRNA set: ATG9A
Species: Homo sapiens
Database: miEAA, miRTarBase mature

microRNAs (93):
- hsa-let-7a-5p
- hsa-let-7b-5p
- hsa-let-7c-5p
- hsa-let-7d-5p
- hsa-let-7e-5p
- hsa-let-7f-5p
- hsa-let-7g-5p
- hsa-let-7i-5p
- hsa-miR-103a-3p
- hsa-miR-1207-3p
- hsa-miR-1226-5p
- hsa-miR-122b-5p
- hsa-miR-1248
- hsa-miR-1262
- hsa-miR-1294
- hsa-miR-1302
- hsa-miR-142-3p
- hsa-miR-146a-5p
- hsa-miR-146b-5p
- hsa-miR-15a-5p
- hsa-miR-15b-5p
- hsa-miR-16-5p
- hsa-miR-1914-3p
- hsa-miR-195-5p
- hsa-miR-196a-5p
- hsa-miR-202-3p
- hsa-miR-28-5p
- hsa-miR-29a-3p
- hsa-miR-3139
- hsa-miR-3184-5p
- hsa-miR-3616-3p
- hsa-miR-3620-3p
- hsa-miR-3621
- hsa-miR-3661
- hsa-miR-370-5p
- hsa-miR-3908
- hsa-miR-3940-3p
- hsa-miR-3974
- hsa-miR-423-5p
- hsa-miR-424-5p
- hsa-miR-4274
- hsa-miR-4293
- hsa-miR-4298
- hsa-miR-4433a-5p
- hsa-miR-4433b-5p
- hsa-miR-4458
- hsa-miR-4500
- hsa-miR-4648
- hsa-miR-4649-5p
- hsa-miR-4651
- hsa-miR-4698
- hsa-miR-4701-3p
- hsa-miR-4710
- hsa-miR-4721
- hsa-miR-4734
- hsa-miR-497-5p
- hsa-miR-5194
- hsa-miR-5588-3p
- hsa-miR-5589-5p
- hsa-miR-608
- hsa-miR-6081
- hsa-miR-631
- hsa-miR-6512-3p
- hsa-miR-6720-5p
- hsa-miR-6729-5p
- hsa-miR-6734-5p
- hsa-miR-6736-5p
- hsa-miR-6738-5p
- hsa-miR-6753-3p
- hsa-miR-6756-5p
- hsa-miR-6766-5p
- hsa-miR-6776-5p
- hsa-miR-6782-5p
- hsa-miR-6792-5p
- hsa-miR-6834-5p
- hsa-miR-6835-5p
- hsa-miR-6838-5p
- hsa-miR-6840-3p
- hsa-miR-6847-3p
- hsa-miR-6849-3p
- hsa-miR-6865-3p
- hsa-miR-6879-3p
- hsa-miR-6895-5p
- hsa-miR-7-5p
- hsa-miR-708-5p
- hsa-miR-7107-3p
- hsa-miR-7153-5p
- hsa-miR-7160-3p
- hsa-miR-766-3p
- hsa-miR-767-3p
- hsa-miR-7977
- hsa-miR-8063
- hsa-miR-98-5p
